Organism: Homo sapiens
Source: Harmonizome dataset GeneRIF Biological Term Annotations
Set type: biological term
Association: gene-biological term associations from literature-supported statements describing functions of genes
Measurement: association by literature curation

Genes (485):
SPTAN1 ABCD1 STAT1 CD40 ZPLD1 CNR1 CSF3 AIFM1 NR3C1 PDGFRB APEX1 CYP11B2 F8 ROS1 VLDLR HEG1 HMOX1 CTSL APOE SMAD3 DDAH2 YWHAQ COX15 GPX3 GRN
F7 LIN7A G6PD CYBB FUS FLT1 HGF GGA3 CALB2 MBP LPL TRPM4 SAMHD1 AP4E1 SMAD2 MIR210 CNR2 FGF2 SLC6A8 APOH SNCA THBS1 PTEN SLCO1C1 SOD3
THBD MMP14 OLR1 NPY DCX EDNRB GAD1 CD34 CHRM1 ACAN HYAL2 ACVRL1 HABP2 SLCO4A1 OCLN SERPINE2 AGER LOC643387 APP PF4 CHRNA4 TF DRD3 GYPA PLAU
PAFAH1B1 PLA2G1B ABCC8 TM4SF20 GBA1 PENK SLC29A1 SNAP29 HTRA2 LRP8 REN GCK ELN EDN1 ADAMTS13 SLC6A1 GPX4 NGF BCR ITPKB ALOX5AP GPER1 FABP2 L1CAM HAVCR1
FH CALM2 PLCD3 ADIPOQ APOD AKT1 GRIN3A MAPK1 FGA RNF5 SP1 ANGPT2 CCR10 FAS COL4A1 GSTM1 RTN4R HOXD3 STAT3 NFAT5 AGTR1 SLCO1A2 DNM2 CST3 CAT
VEGFA KATNB1 ANXA5 GNAQ SERPINE1 ITGB1 KLK1 HRH3 SOCS3 ADGRG1 FMR1 RXRA APBA2 AP4M1 CD47 S100A12 FOXC1 ITGAV NKX2-1 KDR GRIN2B LRG1 RHOA LGALS2 SOD2
CACNA1C SELP MIR491 ADGRB1 PROC RAMP3 ADA ATL1 LCAT NGB MDK SLC16A2 PLAT FOXO1 APOA1 HSPG2 ESR2 HAX1 COMT TAC1 AGT ZIC2 NRG1 ASIC1 CNTNAP2
BCL2L1 JAK2 HIF1A BAIAP2 SMAD4 NOS1 PSEN1 TAF1 ABCA1 GJA5 HSPA12B PLG C4A SMURF1 VASP TTR ADH1B TNC GZMB ANGPT1 MFN2 HTR2C ACE IFNAR1 FGF14
HRH1 IL12B CREB1 ADCYAP1R1 CCR7 C5 DRD4 LRRC4C FGFR3 TNFSF10 MMP1 TGFB1 FLVCR2 NPPB ATP1A2 CACNG4 FGG RAMP1 ABCB1 ACTA2 SCNN1D PRNP APOB RPS21 IL18
ICAM1 SERPINC1 BACE1 AQP1 EEF1A1 TWNK CHRNA7 BMP7 PCDH11X APOA5 LPA KCNS3 CYP1A1 PAFAH2 HBE1 IL1B BDNF ENO2 SLC4A10 STK26 HCRT F3 ITGB3 MED17 SLC9A1
HTR2A SOD1 SLC3A2 HSPA4 DRD2 RNASE3 CCN2 TIMP3 ADRA2A KCNK17 ADM NCF1 PARP1 ITM2B GYPB WDR62 ADD3 BSCL2 S100B IFNGR1 SLC2A1 PSEN2 TLR2 VIP HSPD1
IGFBP3 MYH1 NUPR1 NOTCH3 CSN3 RTN3 NPC1 PDGFB CCL2 TRPC3 ANXA1 NPY2R SLC7A5 SLCO3A1 SLC25A14 RPL13A AQP4 TP53 TBXA2R VIPR1 LOX DCHS2 AVPR2 DYRK1A MYOCD
RNLS CACNA1A NAMPT F2 DHFR EDNRA PROCR ABCG2 MAP3K14 POLG MANF C3 COX10 GCKR PTN MMP19 GLA NOTCH1 PITX2 SLC6A4 PTH KCNN4 GRM1 PON1 NFKB1
CACNG3 GDF3 LEF1 CCL5 TDP2 TRAPPC9 NES SLC7A8 EGLN1 CACNG2 C9orf72 COL18A1 GSTT1 FABP1 LBP CYP2C19 PIK3CA GPC5 PRKCH NOS2 DDAH1 SPAST LRRK2 CBS IL1RN
GDNF ENG MME TFPI PEX5L THBS2 PTGES TCF7L2 CHRNB2 KEL STS SLC1A2 RELA ARC GABPB1 KRIT1 PDGFA IGF1 CXCL1 RAMP2 F5 FGB AGTR2 SPRY2 CYP4F2
BACH1 SMARCAL1 IFNB1 COL1A1 CALCRL GRIN2A TCP1 YY1 PCDH11Y GRIN1 ACOT13 GSR ADAM10 ATP13A2 IL4 TRNP1 HSPB8 LRP1 SIRT1 HSPA1B BMP2 SYT14 TNFRSF11B TGFB2 ITGA9
PLP1 AIMP1 RELN CXCL8 PLA2G7 MMP9 THBS4 NDUFA13 NF1 XRCC1 SLC6A3 KIAA0319 MTHFR PDE4D MSH2 HRH2 SLC1A1 SERPINA3 SMTN ESR1 CACNA1B MAPT CLDN5 MMP3 CAV1
LMO4 MARCKSP1 PROZ MECP2 TLR4 PTGS2 DRD1 PTPRJ MBL2 IL1A LTA CX3CR1 IL6 CD36 CRP CD44 TNFSF4 ANXA2 CHIT1 HSPA1A ERBB2 CETP HTT SRF SLC40A1
PDCD10 IL5 HTRA1 TBXAS1 RARB MEF2C HP NOS3 NPY1R GPX1 COL3A1 CD40LG TNNT2 CR1 LDLR SLC16A10 TNFRSF4 SHH CCM2 ITGB5 CASP3 F12 PLAUR SAA1 MMP2
FOXP2 PLCG1 P2RY2 CCKBR LRRTM1 MYD88 ASPM TNF GCDH CXCL10

Gene list: cerebral
